Set: NZM7
Species: Homo sapiens
Database: Harmonizome dataset DepMap CRISPR Gene Dependency
Description: Melanoma cell line (Cancer Dependency Map)
Link: https://depmap.org/portal/cell_line/ACH-001990
Set type: cell line
Association: gene-cell line associations by sensitivity of cell line to gene knockdown
Measurement: relative cell proliferation

Genes (301):
IDH1, EIF2AK3, USP47, SURF1, COPS7A, UCK2, PGRMC2, TNRC18, PRKACB, BTG1, GNPTAB, FITM2, AMPD2, PUS3, DCK, CRTC3, RAB3GAP2, LYSET, PRKACA, RAB3GAP1, TFAP2A, USP16, MCAT, CWC27, HDAC8,
HDAC4, PTCHD4, SCFD2, POU3F2, ALKBH5, DUSP4, MAP2K2, IRX4, OR5M8, E2F4, CCNE2, PITPNM3, PNPO, NDUFAF5, CRTC2, RABL3, BRAF, YTHDC2, LIPT1, SOX6, NOAZFP, NDUFAF6, ATG12, GABRG3, HCCS,
G3BP1, IL6, FOXRED1, MFHAS1, C6orf136, RAB18, BRIP1, NFU1, IRF4, PTP4A1, CCNYL1, BIRC2, SCO2, SOX10, REG4, DCAF15, MALSU1, COQ7, COQ5, TIMP1, LRRTM1, MAPKAPK5, SIGLEC5, MAP2K1, NUBPL,
LIN7C, UBE2G1, GPR158, SCO1, TBC1D20, MARK1, EPG5, PRDX2, C3orf52, SPNS1, GAS1, SPOCK2, MAPK1, XIAP, UBXN7, OR2K2, FDX1, OR5H6, ALKAL1, MOV10, COG5, EIF4ENIF1, FH, SLC25A1, FBXW2,
MMD, TOR4A, AASDHPPT, ELOA, HNRNPF, MCOLN1, ZW10, ITPK1, NDUFAF7, CAPN7, ZNF319, PET117, KLF13, CDC25A, LCAT, MTARC2, OR4F15, ATP10A, HEXD, ZZZ3, GTPBP10, HIP1, NGRN, SLC30A4, IL17D,
NDUFB2, USP34, NDUFA10, FURIN, NDUFV2, GRSF1, ELAVL4, TGM7, NRXN1, NSFL1C, TNR, EMC6, NSUN5, IBA57, SLC33A1, MIXL1, TMC3, LBX2, ZMYM2, HASPIN, ACAD9, GNG7, OXSM, ZNF587B, TPCN2,
MRPS18C, MED23, PAG1, COX19, NEURL1, ZEB2, IER3IP1, EGR3, TMEM238, POLG2, KRABD2, GADD45GIP1, ZFP91, CAVIN2, NDUFAF4, YIPF5, TTLL12, MRPL13, DERL2, PCDH17, PPP2R2A, NDUFC1, NFE2L1, TFB1M, GLB1,
NDUFA1, C2orf66, TIMMDC1, LPAR3, OR4K2, COX15, POLG, RMND5A, CCDC6, CSNK2A1, PDSS2, PMM2, E2F3, SOX9, MIOX, MRPL40, COA6, SLC5A12, TMEM89, BRWD1, COL23A1, MERTK, NDUFS7, TSFM, TIMM17A,
HLA-DQA1, MTA2, MCIDAS, NKAPD1, PGM3, DDX28, ANKRD52, ZNF439, MIPEP, GATC, DNPH1, NDUFB11, MSH3, EGR2, DARS2, MRPL44, LMO1, PHF23, COA3, KLF8, MYLK, MRPS9, RBM15B, TMEM41B, TGFBRAP1,
PRSS21, SLFN14, FASTKD5, RNASEH1, PYURF, IRS2, NDUFA3, SOX15, OR4C11, STT3B, SEMG2, DDX1, RBMS3, GTF3C6, PDX1, DLD, ACTR5, DEPTOR, GSTCD, SLC38A2, MTERF3, COX10, ATP5MGL, CARS2, STT3A,
KRT33B, SPAG9, DHX30, BORCS7, FASN, BRCA1, TIMM8A, OR8K1, PPTC7, MTIF2, MRPL11, C11orf58, SLC15A4, SORT1, SLC22A3, SCTR, INTS13, SSTR4, CDK5R1, ZFR, NDUFAF3, KHDC4, NDUFA5, RTN4IP1, CUX1,
SCNM1, ECSIT, MRPS30, CALCB, MTMR9, TAS2R3, UQCR10, C1orf162, BLTP2, HARS2, GTPBP8, ETV3L, ERAL1, SECTM1, EDC4, BORCS8, XYLB, PPIH, LMBR1, EMC2, CPLX1, ELAVL1, MRPS28, NDUFV1, TADA3,
NDUFS3
